TRF2
Homo sapiens, LncTarD

Negatively regulated targets (1):
- TERRA: Hepatocellular carcinoma, cell metastasis(+);cell survival(+);prognosis; PMID 32357278
